AURKA (Homo sapiens): relations recorded in curated interaction databases

AURKA interacts with AASDHPPT (BioGRID) [PMID 32989298]; AATF (BioGRID) [PMID 28218735]; ACACA (BioGRID) [PMID 32989298]; ACIN1 (BioGRID) [PMID 32989298]; ACTR1A (BioGRID) [PMID 32989298]; AHCY (IntAct) [PMID 28877994]; AIMP1 (BioGRID) [PMID 32989298]; AIMP2 (BioGRID) [PMID 32989298]; AJUBA (BioGRID) [PMID 13678582]; AKAP8 (BioGRID) [PMID 32989298]; AKAP8L (BioGRID) [PMID 32989298]; AKR7A2 (BioGRID) [PMID 32989298]; AKT1 (IntAct/BioGRID) [PMID 24412244, 28205554]; AMER1 (IntAct/BioGRID) [PMID 26186194, 28514442, 33961781]; ANAPC7 (BioGRID) [PMID 32989298]; ANGPTL4 (IntAct/BioGRID) [PMID 25640309]; ANP32B (IntAct/BioGRID) [PMID 24412244]; APEX1 (BioGRID) [PMID 28986522]; APP (BioGRID) [PMID 21244100, 21832049]; ARFGAP1 (IntAct/BioGRID) [PMID 26186194, 28514442, 32989298, 33961781]; ARHGAP45 (BioGRID) [PMID 32989298]; ARPC1B (BioGRID) [PMID 20603326]; ARPC2 (BioGRID) [PMID 20603326]; ASCC1 (IntAct/BioGRID) [PMID 26496610]; ASPM (IntAct/BioGRID) [PMID 28436967, 32989298].
AURKA interacts with ATAD3B (BioGRID) [PMID 23443559]; ATF1 (BioGRID) [PMID 26344197]; ATIC (BioGRID) [PMID 32989298]; ATP6V1E1 (BioGRID) [PMID 32989298]; ATRX (BioGRID) [PMID 28218735]; ATXN3L (BioGRID) [PMID 33669244]; AUNIP (IntAct/BioGRID) [PMID 20596670, 26186194, 28514442, 33961781]; AURKAIP1 (IntAct/BioGRID/HPRD) [PMID 12244051, 17452972]; AURKB (BioGRID) [PMID 23443559, 28595628, 32989298]; AURKC (BioGRID) [PMID 33961781]; BAAT (IntAct/BioGRID) [PMID 24412244]; BARD1 (DIP/BioGRID) [PMID 22110403, 22350409]; BCAP31 (BioGRID) [PMID 32989298]; BCL2L1 (BioGRID) [PMID 22617334]; BCL2L11 (BioGRID) [PMID 23912711]; BEX2 (IntAct/BioGRID) [PMID 25640309]; BIRC5 (IntAct/DIP/BioGRID) [PMID 19357306]; BIRC6 (BioGRID) [PMID 32989298]; BLID (IntAct/BioGRID) [PMID 25640309]; BORA (IntAct/DIP/HPRD) [PMID 16890155, 18615013]; BRAF (BioGRID) [PMID 28205554]; BRCA1 (IntAct/DIP/BioGRID/HPRD) [PMID 14990569, 22110403, 26831064]; BRCC3 (BioGRID) [PMID 33669244]; BRD4 (BioGRID) [PMID 32416067]; BRIX1 (BioGRID) [PMID 32989298].
AURKA interacts with BTK (BioGRID) [PMID 28218735]; BTRC (IntAct/DIP/BioGRID) [PMID 17939994]; C11orf58 (BioGRID) [PMID 32989298]; CALCOCO1 (IntAct/BioGRID) [PMID 26186194, 28514442, 32707033, 32989298, 33961781]; CALU (IntAct/BioGRID) [PMID 20360068]; CBLC (BioGRID) [PMID 35149839]; CBX3 (BioGRID) [PMID 23829974]; CCNB2 (IntAct/DIP) [PMID 24358021]; CCND2 (BioGRID) [PMID 28205554]; CCNE1 (BioGRID) [PMID 28205554]; CCNE2 (IntAct/DIP) [PMID 24358021]; CD6 (BioGRID) [PMID 33961781]; CDC16 (BioGRID) [PMID 32989298]; CDC20 (IntAct/BioGRID/HPRD) [PMID 10377410, 22340593]; CDC23 (BioGRID) [PMID 32989298]; CDC25B (HPRD) [PMID 15128871]; CDC27 (BioGRID) [PMID 17895985, 32076268]; CDC37 (BioGRID) [PMID 23443559, 32989298, 33961781]; CDH13 (IntAct/BioGRID) [PMID 25640309]; CDK1 (IntAct/DIP) [PMID 24358021]; CDK2 (IntAct/DIP) [PMID 24358021]; CDK8 (IntAct/BioGRID) [PMID 24412244]; CDKN1B (IntAct/DIP) [PMID 24358021]; CDKN2A (IntAct/BioGRID) [PMID 17353931]; CEBPA (BioGRID) [PMID 32989298].
AURKA interacts with CEBPB (BioGRID) [PMID 32989298]; CEBPZ (BioGRID) [PMID 32989298]; CELA2B (IntAct/BioGRID) [PMID 26186194, 28514442, 33961781]; CENPE (BioGRID) [PMID 32989298]; CEP128 (IntAct/BioGRID) [PMID 26638075, 32989298]; CEP131 (BioGRID) [PMID 17452972, 32989298]; CEP192 (IntAct/BioGRID) [PMID 20360068, 23443559, 24613305, 26186194, 28514442, 32707033 and 4 more]; CEP55 (BioGRID) [PMID 23443559]; CEP97 (BioGRID) [PMID 32989298]; CHFR (BIND/BioGRID/HPRD) [PMID 15793587, 18592005, 19182791]; CHMP5 (IntAct/BioGRID) [PMID 26496610]; CHUK (IntAct/DIP/BioGRID/HPRD) [PMID 17939994]; CIC (BioGRID) [PMID 29844126]; CITED1 (BioGRID) [PMID 33961781]; CKAP5 (IntAct/HPRD) [PMID 11903063, 14603251]; CLINT1 (BioGRID) [PMID 32989298]; CNBP (BioGRID) [PMID 32989298]; CNOT1 (BioGRID) [PMID 32989298]; CNOT2 (BioGRID) [PMID 26186194]; CNOT7 (BioGRID) [PMID 26186194]; CNOT8 (IntAct/BioGRID) [PMID 26186194, 28514442]; CNOT9 (BioGRID) [PMID 26186194, 32989298]; CNTRL (BioGRID) [PMID 32989298]; CNTROB (IntAct/BioGRID) [PMID 26638075]; COPG1 (BioGRID) [PMID 32989298].
AURKA interacts with COPRS (IntAct/BioGRID) [PMID 28514442]; CORO2A (IntAct/BioGRID) [PMID 24412244]; CORO2B (HPRD) [PMID 11903063, 14603251]; COX5A (BioGRID) [PMID 32989298]; COX5B (BioGRID) [PMID 32989298]; CPEB1 (BioGRID) [PMID 15966895]; CPSF3 (BioGRID) [PMID 32989298]; CRBN (BioGRID) [PMID 32989298]; CSN2 (BioGRID) [PMID 11551964]; CSNK2A1 (BioGRID) [PMID 23443559, 32989298]; CTCFL (BioGRID) [PMID 28218735]; CTNNB1 (IntAct/BioGRID) [PMID 26496610]; CTNND1 (BioGRID) [PMID 23443559]; CTPS1 (BioGRID) [PMID 23443559]; CTTN (IntAct) [PMID 28877994]; CUL3 (BioGRID) [PMID 23213400]; CYLC2 (IntAct/BioGRID) [PMID 24412244]; CYLD (BioGRID) [PMID 33669244]; DAB2 (BioGRID) [PMID 22323290]; DACH1 (BioGRID) [PMID 28205554]; DBN1 (IntAct/BioGRID) [PMID 32707033]; DCAF7 (BioGRID) [PMID 23443559]; DCTN1 (BioGRID) [PMID 32989298]; DCTN3 (BioGRID) [PMID 32989298]; DCTPP1 (BioGRID) [PMID 32989298].
AURKA interacts with DDB1 (BioGRID) [PMID 23443559]; DDHD1 (BioGRID) [PMID 32989298, 33961781]; DDX17 (IntAct/DIP) [PMID 24358021]; DDX5 (BioGRID) [PMID 23443559]; DDX54 (IntAct/BioGRID) [PMID 32707033]; DHX36 (BioGRID) [PMID 32989298]; DHX9 (IntAct/BioGRID) [PMID 23443559, 25852190]; DIABLO (BioGRID) [PMID 32989298]; DICER1 (IntAct/BioGRID) [PMID 23443559, 26186194, 28514442, 32707033, 32989298, 33961781]; DKK3 (IntAct/BioGRID) [PMID 25640309]; DLGAP5 (BioGRID) [PMID 22939629]; DNAAF8 (IntAct/BioGRID) [PMID 28514442]; DOCK7 (BioGRID) [PMID 32989298]; DOCK8 (BioGRID) [PMID 32989298]; DVL2 (BioGRID) [PMID 36398662]; DYNLL1 (BioGRID) [PMID 32989298]; EEF1A1 (BioGRID) [PMID 23443559]; EEF1A2 (BioGRID) [PMID 23443559]; EEF2 (BioGRID) [PMID 26344197]; EFTUD2 (BioGRID) [PMID 28515276]; EGFL7 (BioGRID) [PMID 32989298]; EGFR (IntAct) [PMID 23520446]; EGLN3 (BioGRID) [PMID 26972000]; EHMT2 (BioGRID) [PMID 30013191]; EIF1AX (BioGRID) [PMID 32989298].
AURKA interacts with EIF3F (BioGRID) [PMID 33669244]; EIF3K (BioGRID) [PMID 32989298]; EIF4E2 (BioGRID) [PMID 32989298]; EIF4H (BioGRID) [PMID 32989298]; ELAVL1 (BioGRID) [PMID 32989298]; ELOF1 (IntAct/BioGRID) [PMID 26496610]; ENTR1 (IntAct/BioGRID) [PMID 26186194, 28514442, 32989298, 33961781]; ENY2 (BioGRID) [PMID 32989298]; EPHA2 (BioGRID) [PMID 28205554]; EPRS1 (BioGRID) [PMID 23443559]; EPS15 (IntAct/BioGRID) [PMID 26186194, 28514442, 32989298, 33961781]; EPS15L1 (IntAct/BioGRID) [PMID 28514442]; EPSTI1 (IntAct/BioGRID) [PMID 25640309]; ERBB2 (BioGRID) [PMID 28205554]; ERRFI1 (IntAct/BioGRID) [PMID 25640309]; ESR1 (IntAct/BioGRID) [PMID 21761334, 31527615]; ESS2 (BioGRID) [PMID 23443559]; ETV6 (BioGRID) [PMID 32989298]; EXOSC2 (BioGRID) [PMID 32989298]; EXOSC6 (BioGRID) [PMID 32989298]; EZR (BioGRID) [PMID 26344197]; FABP5 (IntAct) [PMID 17353931]; FAM131B (IntAct/BioGRID) [PMID 28514442, 33961781]; FANCA (BioGRID) [PMID 27398318]; FAXC (BioGRID) [PMID 33961781].
AURKA interacts with FBN2 (BioGRID) [PMID 26186194, 33961781]; FBP2 (IntAct/BioGRID) [PMID 24412244]; FBXO30 (BioGRID) [PMID 26186194, 32989298]; FBXW7 (BioGRID) [PMID 19111882, 22513362, 28209614, 33086033, 33824269]; FEZ1 (IntAct/BioGRID) [PMID 28514442, 33961781]; FKBP5 (BioGRID) [PMID 32989298]; FOXF1 (BioGRID) [PMID 28218735]; FOXP1 (BioGRID) [PMID 28218735]; FRS3 (HPRD) [PMID 14602875]; FRY (BioGRID) [PMID 32989298]; FTH1 (BioGRID) [PMID 23443559, 32989298]; FTL (BioGRID) [PMID 23443559, 32989298]; FUBP3 (BioGRID) [PMID 32989298]; FUS (BioGRID) [PMID 26344197]; FZR1 (BioGRID) [PMID 17895985, 28205554, 30498084]; G3BP1 (BioGRID) [PMID 32989298]; GADD45A (BioGRID) [PMID 16772293, 20460379]; GADD45GIP1 (BioGRID) [PMID 32989298]; GAPVD1 (BioGRID) [PMID 26186194, 32989298]; GATA4 (BioGRID) [PMID 35182466]; GFI1 (BioGRID) [PMID 32989298]; GLO1 (BioGRID) [PMID 32989298]; GMNN (BioGRID) [PMID 23695679]; GMPS (BioGRID) [PMID 32989298]; GOLGA8R (BioGRID) [PMID 32989298].
AURKA interacts with GPI (BioGRID) [PMID 32989298]; GPX1 (BioGRID) [PMID 32989298]; GSK3B (BioGRID/HPRD) [PMID 19060929, 22513362, 23204235]; GSTO1 (BioGRID) [PMID 32989298]; GSTP1 (BioGRID) [PMID 32989298]; GTF2F2 (BioGRID) [PMID 32989298]; GTF3C2 (IntAct/BioGRID) [PMID 26496610]; GTF3C4 (BioGRID) [PMID 28218735]; H1-3 (BioGRID) [PMID 32989298]; H2AZ2 (BioGRID) [PMID 32989298]; H3-4 (BioGRID) [PMID 19357306, 20603326, 21554500]; H3C1 (BioGRID) [PMID 20596670]; H3C10 (BioGRID) [PMID 20596670]; H3C11 (BioGRID) [PMID 20596670]; H3C12 (BioGRID) [PMID 20596670]; H3C2 (BioGRID) [PMID 20596670]; H3C3 (BioGRID) [PMID 20596670]; H3C4 (BioGRID) [PMID 20596670]; H3C6 (BioGRID) [PMID 20596670]; H3C7 (BioGRID) [PMID 20596670]; H3C8 (BioGRID) [PMID 20596670]; H4C1 (BioGRID) [PMID 30804502]; H4C11 (BioGRID) [PMID 30804502]; H4C12 (BioGRID) [PMID 30804502]; H4C13 (BioGRID) [PMID 30804502].
AURKA interacts with H4C14 (BioGRID) [PMID 30804502]; H4C15 (BioGRID) [PMID 30804502]; H4C16 (BioGRID) [PMID 30804502]; H4C2 (BioGRID) [PMID 30804502]; H4C3 (BioGRID) [PMID 30804502]; H4C4 (BioGRID) [PMID 30804502]; H4C5 (BioGRID) [PMID 30804502]; H4C6 (BioGRID) [PMID 30804502]; H4C8 (BioGRID) [PMID 30804502]; H4C9 (BioGRID) [PMID 30804502]; HARS2 (IntAct/BioGRID) [PMID 26496610]; HBB (BioGRID) [PMID 32989298]; HDAC2 (BioGRID) [PMID 17604723]; HDAC6 (BioGRID) [PMID 17604723, 17851643]; HEATR5B (IntAct/BioGRID) [PMID 26186194, 28514442, 33961781]; HECTD1 (BioGRID) [PMID 32989298]; HECTD3 (BioGRID) [PMID 32989298]; HEMGN (IntAct/BioGRID) [PMID 24412244]; HERC2 (BioGRID) [PMID 32989298]; HEXIM1 (BioGRID) [PMID 32989298]; HIF1A (BioGRID) [PMID 28205554]; HLA-A (IntAct) [PMID 34591642]; HMMR (IntAct/DIP/BioGRID) [PMID 22110403]; HNRNPA1 (BioGRID) [PMID 23443559]; HNRNPA2B1 (BioGRID) [PMID 23443559].
AURKA interacts with HNRNPD (IntAct/DIP/BioGRID) [PMID 24358021, 26344197]; HNRNPDL (BioGRID) [PMID 32989298]; HNRNPF (BioGRID) [PMID 28218735]; HNRNPH2 (BioGRID) [PMID 32989298]; HNRNPK (IntAct/BioGRID) [PMID 21821029, 28218735]; HNRNPR (BioGRID) [PMID 32989298]; HNRNPU (BioGRID) [PMID 23443559, 25986610]; HSP90AA1 (BioGRID) [PMID 17851643, 23443559]; HSP90AB1 (BioGRID) [PMID 23443559]; HSPA1A (BioGRID) [PMID 23443559]; HSPA1B (BioGRID) [PMID 23443559]; HSPA2 (BioGRID) [PMID 23443559]; HSPA4 (BioGRID) [PMID 17851643]; HSPA5 (BioGRID) [PMID 23443559]; HSPA7 (BioGRID) [PMID 23443559]; HSPA8 (BioGRID) [PMID 23443559]; HSPA9 (BioGRID) [PMID 23443559]; HSPD1 (BioGRID) [PMID 23443559]; IARS1 (BioGRID) [PMID 23443559]; IFI16 (BioGRID) [PMID 28218735]; IFNLR1 (BioGRID) [PMID 33961781]; IGF2BP1 (BioGRID) [PMID 23443559]; IGF2BP3 (BioGRID) [PMID 23443559]; IGFBP3 (IntAct/BioGRID) [PMID 24412244]; IK (IntAct) [PMID 24996188].
AURKA interacts with IKBKB (IntAct/DIP/BioGRID/HPRD) [PMID 17939994]; IKBKG (IntAct/DIP/BioGRID/HPRD) [PMID 17939994]; ILF2 (BioGRID) [PMID 23443559]; ILF3 (BioGRID) [PMID 23443559]; INCENP (IntAct/DIP/BioGRID) [PMID 11050385, 18773538, 19357306, 32989298]; IRS4 (BioGRID) [PMID 23443559]; ITGB1BP1 (BioGRID) [PMID 32989298]; ITPKC (IntAct/BioGRID) [PMID 26186194, 28514442, 33961781]; JOSD1 (BioGRID) [PMID 33669244]; JTB (IntAct) [PMID 21225229]; JUN (IntAct) [PMID 25609649]; KATNA1 (IntAct) [PMID 26929214]; KCTD20 (BioGRID) [PMID 32989298]; KHDRBS2 (IntAct/BioGRID) [PMID 28514442]; KHSRP (BioGRID) [PMID 36736316]; KIAA1549 (BioGRID) [PMID 28205554]; KIF11 (HPRD) [PMID 17939994]; KIF16B (IntAct/BioGRID) [PMID 26496610]; KIF2C (BioGRID) [PMID 18434591]; KIRREL2 (IntAct/BioGRID) [PMID 26186194, 28514442, 33961781]; KLF4 (IntAct/BioGRID) [PMID 26496610]; KLHL18 (BioGRID) [PMID 23213400]; KLK5 (IntAct/BioGRID) [PMID 25640309]; KLRG2 (IntAct/BioGRID) [PMID 28514442, 33961781]; KNOP1 (BioGRID) [PMID 32989298].
AURKA interacts with LARP1 (BioGRID) [PMID 23443559]; LARP4B (BioGRID) [PMID 32989298]; LARP7 (IntAct/BioGRID) [PMID 26496610]; LATS2 (BioGRID) [PMID 15147269, 21822051, 28205554]; LBHD1 (IntAct/BioGRID) [PMID 28514442, 33961781]; LEF1 (IntAct/BioGRID) [PMID 24412244]; LIG1 (IntAct/BioGRID) [PMID 26496610]; LIMD1 (IntAct/BioGRID) [PMID 26186194, 28514442, 33961781]; LRCH3 (BioGRID) [PMID 32989298]; LRPPRC (BioGRID) [PMID 23443559]; LSM12 (BioGRID) [PMID 32989298]; LSM14B (BioGRID) [PMID 32989298]; LYPD3 (IntAct/BioGRID) [PMID 25640309]; LYZ (BioGRID) [PMID 23443559]; MAD2L1 (BioGRID) [PMID 32989298]; MAP1S (BioGRID) [PMID 32989298]; MAP2K1 (IntAct/BioGRID) [PMID 24412244]; MAP2K3 (BioGRID) [PMID 28205554, 28628118]; MAP3K20 (BioGRID) [PMID 32989298]; MAP3K5 (BioGRID) [PMID 28205554]; MAPK3 (BioGRID) [PMID 24412244]; MAPK6 (IntAct/BioGRID) [PMID 23443559, 26972000, 29426014]; MAPKAP1 (BioGRID) [PMID 36471438]; MAPKAPK3 (IntAct) [PMID 24412244]; MAPRE1 (BioGRID) [PMID 19696028].
AURKA interacts with MAPRE2 (BioGRID) [PMID 19696028]; MAPRE3 (BioGRID) [PMID 19696028]; MATR3 (BioGRID) [PMID 23443559]; MBD3 (BioGRID/HPRD) [PMID 12354758]; MBP (BioGRID) [PMID 20596670]; MDC1 (IntAct/BioGRID) [PMID 32707033]; MDH1 (BioGRID) [PMID 32989298]; MDM2 (BioGRID) [PMID 24240108]; MDN1 (BioGRID) [PMID 32989298]; MECR (IntAct/BioGRID) [PMID 26496610]; MED16 (IntAct/BioGRID) [PMID 26496610]; MED26 (BioGRID) [PMID 28218735]; MFAP4 (BioGRID) [PMID 23443559]; MIB1 (BioGRID) [PMID 32989298]; MPHOSPH10 (BioGRID) [PMID 32989298]; MRPL13 (BioGRID) [PMID 32989298]; MRPL16 (IntAct/BioGRID) [PMID 26496610]; MRPL24 (BioGRID) [PMID 23443559, 32989298]; MRPL28 (IntAct/BioGRID) [PMID 26496610]; MRPS22 (BioGRID) [PMID 23443559]; MRPS31 (IntAct/BioGRID) [PMID 32707033]; MRPS35 (IntAct/BioGRID) [PMID 26496610]; MRTO4 (BioGRID) [PMID 32989298]; MSANTD4 (BioGRID) [PMID 32989298]; MTA3 (IntAct/BioGRID) [PMID 25640309].
AURKA interacts with MTMR3 (IntAct/BioGRID) [PMID 26186194, 27432908, 28514442, 32989298, 33961781]; MTMR4 (IntAct/BioGRID) [PMID 26186194, 28514442, 28675297, 33961781]; MTMR7 (BioGRID) [PMID 27432908]; MVP (BioGRID) [PMID 32989298]; MYC (BioGRID) [PMID 28205554, 36424410]; MYCBP (BioGRID) [PMID 32989298]; MYCBP2 (BioGRID) [PMID 32989298]; MYCL (IntAct/BioGRID) [PMID 28514442, 33961781]; MYCN (IntAct/BioGRID) [PMID 19111882, 19997598, 23792191, 25175806, 27728805, 27837025 and 1 more]; MYSM1 (BioGRID) [PMID 33669244]; MYT1 (BioGRID) [PMID 28218735]; MYT1L (BioGRID) [PMID 28218735]; NAA50 (BioGRID) [PMID 32989298]; NANS (IntAct/BioGRID) [PMID 24412244]; NAPA (IntAct) [PMID 28877994]; NAPG (IntAct) [PMID 28877994]; NAT2 (IntAct/BioGRID) [PMID 25640309]; NCAPG (BioGRID) [PMID 32989298]; NCBP2 (BioGRID) [PMID 32989298]; NCL (BioGRID) [PMID 23443559]; NCOR2 (BioGRID) [PMID 23443559]; NDC80 (BioGRID/HPRD) [PMID 14602875]; NDUFA10 (BioGRID) [PMID 32989298, 33961781]; NDUFB4 (BioGRID) [PMID 32989298]; NEDD9 (BIND/BioGRID) [PMID 16184168, 23539442].
AURKA interacts with NEK7 (IntAct) [PMID 20360068]; NEK9 (BioGRID) [PMID 32989298]; NF2 (BioGRID) [PMID 28205554]; NFKB1 (IntAct/BioGRID) [PMID 25609649, 26186194, 27609421, 28514442, 32989298, 33961781]; NFKBIA (BioGRID) [PMID 17060341]; NFXL1 (BioGRID) [PMID 28218735]; NGDN (IntAct/BioGRID) [PMID 32707033]; NIN (BioGRID/HPRD) [PMID 12927815, 20596670, 32989298]; NKX1-1 (BioGRID) [PMID 28218735]; NME1 (BioGRID/HPRD) [PMID 12490715]; NONO (IntAct/DIP) [PMID 24358021]; NOP10 (BioGRID) [PMID 32989298]; NOP53 (IntAct/BioGRID) [PMID 32707033, 32989298]; NOP58 (BioGRID) [PMID 32989298]; NPM1 (IntAct/BioGRID) [PMID 23443559, 24857377]; NSD2 (BioGRID) [PMID 30013191]; NTMT1 (BioGRID) [PMID 32989298]; NUDT16L1 (BioGRID) [PMID 32989298]; NUF2 (BioGRID) [PMID 14602875]; NUMA1 (BioGRID) [PMID 32989298]; NUMB (BioGRID) [PMID 32989298]; OBI1 (BioGRID) [PMID 32989298]; ODF2 (BioGRID) [PMID 32989298]; OSBPL3 (IntAct/BioGRID) [PMID 26186194, 28514442, 32989298, 33961781]; OSBPL6 (IntAct/BioGRID) [PMID 26186194, 28514442, 33961781].
AURKA interacts with OTUB1 (BioGRID) [PMID 26446837]; OTUD1 (BioGRID) [PMID 33669244]; OTUD3 (BioGRID) [PMID 33669244]; OTUD5 (BioGRID) [PMID 33669244]; OTUD6A (BioGRID) [PMID 33669244]; OTUD7A (BioGRID) [PMID 33669244]; OTUD7B (BioGRID) [PMID 26446837, 29973362, 33669244]; PACSIN2 (BioGRID) [PMID 32989298]; PAK5 (IntAct/BioGRID) [PMID 28514442, 32707033, 33961781]; PARP10 (BioGRID) [PMID 29515234]; PASK (IntAct/BioGRID) [PMID 26186194, 28514442, 33961781]; PAX4 (BioGRID) [PMID 28218735]; PAX5 (BioGRID) [PMID 28218735]; PAX8 (BioGRID) [PMID 31391550]; PCM1 (BioGRID) [PMID 32989298]; PCMT1 (BioGRID) [PMID 23443559]; PDCD6 (BioGRID) [PMID 23443559]; PDGFRA (BioGRID) [PMID 28205554]; PDLIM2 (IntAct/BioGRID) [PMID 25640309]; PDS5B (BioGRID) [PMID 32989298]; PEAK1 (IntAct/BioGRID) [PMID 26186194, 28514442, 33961781]; PEBP1 (BioGRID) [PMID 32989298]; PFKM (BioGRID) [PMID 26344197]; PHF5A (BioGRID) [PMID 32989298]; PHGDH (IntAct) [PMID 28877994].
AURKA interacts with PIK3CB (BioGRID) [PMID 32989298]; PIK3R2 (BioGRID) [PMID 32989298]; PITHD1 (BioGRID) [PMID 32989298]; PITX1 (BioGRID) [PMID 32989298]; PLA2G10 (IntAct/BioGRID) [PMID 28514442, 33961781]; PLEKHA4 (BioGRID) [PMID 31091453]; PLEKHA7 (IntAct) [PMID 28877994]; PLK1 (IntAct/DIP/BioGRID) [PMID 18615013, 18773538, 22939629, 32989298]; PLK3 (BioGRID) [PMID 15190214]; PML (BIND/BioGRID/HPRD) [PMID 15749021]; PNMA2 (BioGRID) [PMID 33961781]; POU4F3 (BioGRID) [PMID 28218735]; PPM1G (BioGRID) [PMID 32989298]; PPP1CA (BioGRID/HPRD) [PMID 11551964]; PPP1CB (BioGRID) [PMID 11551964]; PPP1CC (BioGRID/HPRD) [PMID 11551964, 30344098, 32989298]; PPP2CA (BioGRID) [PMID 17229885]; PPP2CB (IntAct/BioGRID) [PMID 24412244, 32989298]; PPP2R2A (BioGRID) [PMID 36736316]; PPP3R2 (IntAct/BioGRID) [PMID 24412244]; PPP6C (IntAct/BioGRID) [PMID 23443559, 32707033, 32989298, 36736316]; PPP6R2 (IntAct/BioGRID) [PMID 23443559, 26186194, 28514442, 32707033, 32989298, 33961781]; PPP6R3 (IntAct/BioGRID) [PMID 23443559, 24255178, 26186194, 28514442, 32707033, 32989298 and 2 more]; PRDX4 (IntAct/BioGRID) [PMID 32707033, 32989298]; PREP (BioGRID) [PMID 32989298].
AURKA interacts with PRICKLE1 (BioGRID) [PMID 32989298]; PRKACA (HPRD) [PMID 11039908]; PRKCSH (IntAct/BioGRID) [PMID 26186194, 28514442, 33961781]; PRKN (BioGRID) [PMID 26387737]; PRMT3 (BioGRID) [PMID 32989298]; PRRC2C (BioGRID) [PMID 23443559]; PSEN2 (BioGRID) [PMID 27293189]; PSMA1 (BioGRID) [PMID 23443559, 32989298]; PSMA2 (BioGRID) [PMID 32989298]; PSMA5 (BioGRID) [PMID 23443559]; PSMA6 (BioGRID) [PMID 23443559, 32989298]; PSMB1 (BioGRID) [PMID 32989298]; PSMB3 (BioGRID) [PMID 32989298]; PSMB5 (BioGRID) [PMID 23443559]; PSMB7 (BioGRID) [PMID 23443559]; PSMC3IP (IntAct/BioGRID) [PMID 25640309]; PSRC1 (BioGRID) [PMID 21473853, 22939629]; PTGES3 (BioGRID) [PMID 32989298]; PTP4A3 (BioGRID) [PMID 30498084]; PTPN23 (BioGRID) [PMID 22939629]; PTPN5 (BioGRID) [PMID 27432908]; PTPRD (IntAct/BioGRID) [PMID 22305495]; PTTG1 (BioGRID) [PMID 19117984]; PUM2 (BioGRID) [PMID 21589936]; PYGL (BioGRID) [PMID 32989298].
AURKA interacts with RAB10 (IntAct/BioGRID) [PMID 17353931]; RAC2 (BioGRID) [PMID 32989298]; RANBP3 (BioGRID) [PMID 22939629]; RAPGEF6 (IntAct/BioGRID) [PMID 28514442, 32989298, 33961781]; RARA (BioGRID) [PMID 23443559]; RASA1 (BIND/IntAct/BioGRID) [PMID 11976319, 24412244]; RASSF1 (BioGRID) [PMID 21874044, 28205554]; RBM12B (BioGRID) [PMID 32989298]; RBM27 (BioGRID) [PMID 32989298]; RBM4 (BioGRID) [PMID 32989298]; RBM6 (BioGRID) [PMID 32989298]; RCN2 (BioGRID) [PMID 36736316]; REL (IntAct/BioGRID) [PMID 26186194, 28514442, 33961781]; RELA (BioGRID) [PMID 28205554]; REST (BioGRID) [PMID 28218735]; RET (BioGRID) [PMID 32989298]; RFXANK (BioGRID) [PMID 32989298]; RHOB (BioGRID) [PMID 34079125]; RHOC (BioGRID) [PMID 31871319]; RHOJ (BioGRID) [PMID 31871319]; RIC3 (BioGRID) [PMID 26186194]; RIOK1 (BioGRID) [PMID 21081503]; RNPEP (BioGRID) [PMID 32989298]; RPIA (IntAct/BioGRID) [PMID 26186194, 28514442]; RPL11 (BioGRID) [PMID 23443559].
AURKA interacts with RPL12 (BioGRID) [PMID 23443559]; RPL22 (BioGRID) [PMID 23443559]; RPL23 (BioGRID) [PMID 23443559]; RPL26L1 (BioGRID) [PMID 32989298]; RPL27 (BioGRID) [PMID 23443559]; RPL30 (BioGRID) [PMID 23443559]; RPL36 (BioGRID) [PMID 32989298]; RPL37 (BioGRID) [PMID 32989298]; RPL38 (BioGRID) [PMID 23443559, 32989298]; RPLP0 (BioGRID) [PMID 23443559]; RPLP2 (BioGRID) [PMID 23443559]; RPN1 (IntAct) [PMID 28877994]; RPRD1B (IntAct) [PMID 28877994]; RPS10 (BioGRID) [PMID 23443559]; RPS11 (BioGRID) [PMID 23443559]; RPS14 (BioGRID) [PMID 23443559]; RPS16 (BioGRID) [PMID 23443559]; RPS19 (BioGRID) [PMID 23443559]; RPS27 (BioGRID) [PMID 23443559]; RPS3 (BioGRID) [PMID 23443559]; RPS3A (BioGRID) [PMID 23443559]; RPS4X (BioGRID) [PMID 23443559]; RPS5 (BioGRID) [PMID 23443559]; RPS6 (IntAct) [PMID 25175806]; RPS7P4 (BioGRID) [PMID 23443559].
AURKA interacts with RPSA (IntAct) [PMID 28877994]; RRBP1 (IntAct) [PMID 28877994]; RRP7A (BioGRID) [PMID 32989298]; RRS1 (IntAct/BioGRID) [PMID 32707033]; RSPRY1 (IntAct) [PMID 28877994]; RSRC2 (BioGRID) [PMID 32989298]; S100A11 (BioGRID) [PMID 32989298]; S100A14 (IntAct/BioGRID) [PMID 25640309]; SAFB (IntAct/BioGRID) [PMID 28877994, 32989298]; SART3 (BioGRID) [PMID 32989298]; SCGB3A1 (IntAct/BioGRID) [PMID 25640309]; SCML2 (IntAct/DIP) [PMID 24358021]; SCO2 (BioGRID) [PMID 32989298]; SCYL1 (IntAct/BioGRID) [PMID 26186194, 28514442, 32989298, 33961781]; SCYL3 (BioGRID) [PMID 33961781]; SDAD1 (BioGRID) [PMID 32989298]; SDC4 (IntAct) [PMID 28877994]; SEC13 (IntAct) [PMID 28877994]; SEC16A (BioGRID) [PMID 32989298]; SEC23A (IntAct) [PMID 28877994]; SEC23B (IntAct) [PMID 28877994]; SEC23IP (BioGRID) [PMID 32989298]; SEC24C (IntAct) [PMID 28877994]; SEC61B (IntAct/BioGRID) [PMID 24412244]; SEC61G (BioGRID) [PMID 23443559].
AURKA interacts with SEH1L (IntAct) [PMID 28877994]; SEMA7A (IntAct) [PMID 28877994]; SEPHS1 (IntAct) [PMID 28877994]; SEPTIN2 (IntAct) [PMID 28877994]; SEPTIN7 (IntAct) [PMID 28877994]; SEPTIN9 (IntAct/DIP) [PMID 24358021]; SERPINH1 (IntAct) [PMID 28877994]; SET (IntAct/BioGRID) [PMID 28877994, 32989298]; SETD1A (IntAct) [PMID 28877994]; SETD2 (IntAct/BioGRID) [PMID 26186194, 28514442, 32989298, 33961781]; SF1 (IntAct) [PMID 28877994]; SFPQ (IntAct) [PMID 28877994]; SFRP4 (IntAct/BioGRID) [PMID 24412244]; SGF29 (IntAct) [PMID 28877994]; SGPL1 (BioGRID) [PMID 32989298]; SGTA (IntAct) [PMID 28877994]; SH3GL1 (IntAct/BioGRID) [PMID 26186194, 28514442, 28877994, 32989298, 33961781]; SH3KBP1 (IntAct) [PMID 28877994]; SHKBP1 (IntAct) [PMID 28877994]; SHMT2 (BioGRID) [PMID 32989298]; SIN3B (BioGRID) [PMID 28218735]; SIPA1L3 (IntAct) [PMID 28877994]; SIRT7 (IntAct/BioGRID) [PMID 26496610]; SKP1 (BioGRID) [PMID 23443559]; SLBP (IntAct/BioGRID) [PMID 28877994, 32989298].
AURKA interacts with SLC25A3 (BioGRID) [PMID 32989298]; SLC31A1 (BioGRID) [PMID 33961781]; SLC35B4 (BioGRID) [PMID 36736316]; SLC3A2 (BioGRID) [PMID 32989298]; SLIRP (BioGRID) [PMID 32989298]; SMARCA4 (BioGRID) [PMID 32989298]; SMC2 (BioGRID) [PMID 26344197]; SMN1 (IntAct) [PMID 28877994]; SMN2 (IntAct) [PMID 28877994]; SMTN (IntAct) [PMID 28877994]; SNRNP70 (IntAct/BioGRID) [PMID 28877994, 32989298]; SNRPA (BioGRID) [PMID 32989298]; SNRPD1 (BioGRID) [PMID 32989298]; SNU13 (BioGRID) [PMID 32989298]; SNW1 (IntAct/BioGRID) [PMID 20467437, 28877994]; SNX18 (IntAct/BioGRID) [PMID 26186194, 28514442, 32707033, 33961781]; SNX3 (BioGRID) [PMID 32989298]; SNX9 (IntAct/BioGRID) [PMID 26186194, 28514442, 28877994, 32989298, 33961781]; SOD2 (IntAct/BioGRID) [PMID 17353931]; SORBS1 (IntAct) [PMID 28877994]; SORBS2 (IntAct) [PMID 28877994]; SORL1 (IntAct/BioGRID) [PMID 23443559, 26186194, 28514442, 33961781]; SOX18 (BioGRID) [PMID 28218735]; SOX3 (BioGRID) [PMID 28205554]; SOX30 (BioGRID) [PMID 28218735].
AURKA interacts with SOX4 (BioGRID) [PMID 28205554]; SP110 (BioGRID) [PMID 32989298]; SPAG5 (IntAct/DIP) [PMID 18361916]; SPCS2 (BioGRID) [PMID 32989298]; SPI1 (BioGRID) [PMID 32989298]; SPINT1 (IntAct) [PMID 28877994]; SPOP (BioGRID) [PMID 33158056]; SPR (BioGRID) [PMID 36736316]; SPTAN1 (IntAct) [PMID 28877994]; SPTBN1 (IntAct) [PMID 28877994]; SQSTM1 (IntAct/BioGRID) [PMID 28877994, 32989298]; SRC (IntAct) [PMID 28877994]; SREBF2 (BioGRID) [PMID 28218735]; SRFBP1 (BioGRID) [PMID 32989298]; SRP9 (BioGRID) [PMID 23443559]; SRPK1 (IntAct/BioGRID) [PMID 23602568]; SRPK2 (IntAct/BioGRID) [PMID 23602568]; SRRM2 (IntAct) [PMID 28877994]; SRRT (IntAct) [PMID 28877994]; SRSF10 (BioGRID) [PMID 32989298]; SSR1 (IntAct) [PMID 28877994]; SSRP1 (BioGRID) [PMID 28218735]; STAT2 (BioGRID) [PMID 28218735]; STK11 (BioGRID) [PMID 28205554]; STMN1 (BioGRID) [PMID 32989298].
AURKA interacts with STOML2 (IntAct) [PMID 28877994]; STON2 (IntAct) [PMID 28877994]; STX17 (IntAct/BioGRID) [PMID 24412244]; SUGP2 (BioGRID) [PMID 32989298]; SUPT20H (BioGRID) [PMID 28218735]; SURF6 (BioGRID) [PMID 32989298]; SWT1 (BioGRID) [PMID 28218735]; SYNRG (IntAct/BioGRID) [PMID 26186194, 28514442, 33961781]; TACC1 (IntAct/BioGRID) [PMID 14602875, 14603251, 15064709]; TACC3 (IntAct/BioGRID/HPRD) [PMID 14602875, 26186194, 28514442, 32989298, 33961781]; TAF9 (IntAct/BioGRID) [PMID 26496610]; TARBP2 (IntAct/BioGRID) [PMID 26186194, 28514442, 32989298, 33961781]; TARS1 (BioGRID) [PMID 22939629, 26344197]; TBC1D2 (IntAct/BioGRID) [PMID 24412244]; TBX10 (BioGRID) [PMID 28218735]; TCEAL2 (BioGRID) [PMID 23443559, 28218735]; TCEAL4 (BioGRID) [PMID 23443559]; TCERG1 (BioGRID) [PMID 28218735]; TCF3 (BioGRID) [PMID 28205554]; TDRD7 (HPRD) [PMID 11903063]; TEAD2 (BioGRID) [PMID 28205554]; TFAP2A (BioGRID) [PMID 21829699]; TFAP2B (BioGRID) [PMID 28218735]; TFCP2 (BioGRID) [PMID 32989298]; TGFB1 (IntAct/BioGRID) [PMID 24412244].
AURKA interacts with THRAP3 (BioGRID) [PMID 32989298]; THRSP (IntAct/BioGRID) [PMID 25640309]; TIMELESS (BioGRID) [PMID 21573113]; TIMM13 (BioGRID) [PMID 32989298]; TIPARP (BioGRID) [PMID 35439318]; TIPRL (BioGRID) [PMID 32989298]; TLK1 (BioGRID) [PMID 17940067]; TLK2 (BioGRID) [PMID 17940067]; TMCO1 (BioGRID) [PMID 32989298]; TMED10 (BioGRID) [PMID 32989298]; TMEM109 (BioGRID) [PMID 32989298]; TMEM169 (BioGRID) [PMID 33961781]; TMSB4X (BioGRID) [PMID 32989298]; TNFAIP3 (BioGRID) [PMID 33669244]; TNKS1BP1 (IntAct/BioGRID) [PMID 26186194, 28514442, 32989298, 33961781]; TNRC6B (BioGRID) [PMID 32989298]; TNRC6C (IntAct/BioGRID) [PMID 26186194, 28514442, 33961781]; TOLLIP (BioGRID) [PMID 32989298]; TOM1 (BioGRID) [PMID 32989298, 33961781]; TP53 (BIND/IntAct/BioGRID/HPRD) [PMID 12198151, 14702041, 21761334, 23201157, 26186194, 28514442 and 1 more]; TP73 (IntAct/BioGRID) [PMID 22340593]; TPT1 (BioGRID) [PMID 32989298]; TPX2 (BIND/IntAct/DIP/BioGRID/HPRD) [PMID 12177045, 14580337, 14600264, 17939994, 18773538, 19357306 and 8 more]; TRIM27 (BioGRID) [PMID 32989298]; TRIM28 (BioGRID) [PMID 23443559].
AURKA interacts with TRIM67 (BioGRID) [PMID 36215168]; TRIM9 (BioGRID) [PMID 32989298]; TRIP6 (BioGRID) [PMID 32989298]; TRMO (IntAct/BioGRID) [PMID 24412244]; TRRAP (BioGRID) [PMID 28218735]; TSC1 (BioGRID) [PMID 28205554]; TSN (BioGRID) [PMID 32989298]; TSTD2 (IntAct/BioGRID) [PMID 24412244]; TTC4 (BioGRID) [PMID 26186194]; TUBA1C (BioGRID) [PMID 23443559]; TUBB (BioGRID) [PMID 23443559]; TUBB4B (BioGRID) [PMID 23443559]; TUBG1 (BioGRID) [PMID 20603326]; TXNDC5 (BioGRID) [PMID 32989298]; U2SURP (BioGRID) [PMID 32989298]; UBA1 (BioGRID) [PMID 26344197]; UBB (BioGRID) [PMID 23443559]; UBE2C (BioGRID) [PMID 29973362]; UBE2I (BioGRID) [PMID 21554500]; UBE2L3 (IntAct/BioGRID) [PMID 17353931]; UBE2N (BioGRID/HPRD) [PMID 12881723, 17060341]; UBL5 (BioGRID) [PMID 32989298]; UBQLN2 (BioGRID) [PMID 33277362]; UBR5 (BioGRID) [PMID 32989298]; UBTF (BioGRID) [PMID 28218735].
AURKA interacts with UCHL3 (BioGRID) [PMID 33669244]; UFC1 (BioGRID) [PMID 32989298]; UHRF1 (BioGRID) [PMID 34522170]; UIMC1 (BioGRID) [PMID 32989298]; UQCC2 (BioGRID) [PMID 23443559]; USP10 (BioGRID) [PMID 33669244]; USP11 (BioGRID) [PMID 33669244]; USP13 (BioGRID) [PMID 33669244]; USP17L2 (BioGRID) [PMID 33669244]; USP2 (BioGRID) [PMID 21890637]; USP20 (BioGRID) [PMID 33669244]; USP21 (BioGRID) [PMID 26446837, 33669244]; USP28 (BioGRID) [PMID 33669244]; USP3 (IntAct/DIP) [PMID 24358021]; USP33 (BioGRID) [PMID 33669244]; USP37 (BioGRID) [PMID 33669244]; USP4 (BioGRID) [PMID 33669244]; USP40 (BioGRID) [PMID 33669244]; USP42 (BioGRID) [PMID 33669244]; USP44 (BioGRID) [PMID 33669244]; USP47 (IntAct/BioGRID) [PMID 26186194, 28514442, 33961781]; USP5 (BioGRID) [PMID 33669244]; USP6 (BioGRID) [PMID 33669244]; USP7 (BioGRID) [PMID 33669244]; USP9X (BioGRID) [PMID 23443559, 32989298].
AURKA interacts with UTP6 (BioGRID) [PMID 32989298]; VCL (BioGRID) [PMID 32989298]; VHL (BioGRID) [PMID 23785518, 28114281]; VPS29 (BioGRID) [PMID 32989298]; WAC (BioGRID) [PMID 30021153]; WAPL (IntAct/BioGRID) [PMID 26186194, 28514442, 32989298, 33961781]; WDR35 (IntAct/BioGRID) [PMID 26496610]; WDR62 (IntAct/BioGRID) [PMID 26186194, 28514442, 32707033, 32989298, 33961781]; WIF1 (IntAct/BioGRID) [PMID 25640309]; XPA (IntAct/BioGRID) [PMID 24412244]; XPO1 (BioGRID) [PMID 26673895]; YBX1 (BioGRID) [PMID 23443559]; YLPM1 (BioGRID) [PMID 32989298]; YOD1 (BioGRID) [PMID 33669244]; YY1 (BioGRID) [PMID 28218735]; ZFHX3 (BioGRID) [PMID 28218735]; ZGPAT (BioGRID) [PMID 32989298]; ZKSCAN2 (BioGRID) [PMID 28218735]; ZMYM1 (IntAct/BioGRID) [PMID 26496610]; ZNF189 (IntAct/BioGRID) [PMID 24412244]; ZNF24 (BioGRID) [PMID 32989298]; ZNF326 (BioGRID) [PMID 32989298]; ZNF510 (IntAct/BioGRID) [PMID 24412244]; ZNFX1 (BioGRID) [PMID 32989298]; ZNRD2 (BioGRID) [PMID 22939629].
AURKA interacts with ZRANB1 (BioGRID) [PMID 35944360]; ZSWIM8 (BioGRID) [PMID 23443559]; ZZEF1 (BioGRID) [PMID 32989298].
AURKA is in a complex with AURKB (CORUM) [PMID 27332895]; BIRC5 (CORUM) [PMID 11976319]; CKAP5 (CORUM) [PMID 14603251]; HDAC6 (CORUM) [PMID 25367221]; HRAS (CORUM) [PMID 28177880]; INCENP (CORUM) [PMID 27332895]; INPP5E (CORUM) [PMID 25395580]; RAF1 (CORUM) [PMID 28177880]; RASA1 (CORUM) [PMID 11976319]; TACC1 (CORUM) [PMID 14603251].